Organism: Homo sapiens
Source: ChEA3 tissue library, fibroblast
Content: genes co-expressed with the factor in samples of this tissue

Co-expressed genes (300):
RP11-143H17.1, FTHL18P, RP11-290P14.2, ZNF572, RBPMSLP, MTCO3P42, MTCO3P18, MRPL35P4, KRT19P3, AC092106.1, MTCL1P1, ARMS2, RP11-10L12.2, KRT12, RBMX2P1, RP11-573M3.3, SOCS2P1, BNIP3P16, DNAJA1P6, RP11-225N10.3, RP11-712C19.1, GNG3, AC007679.4, TPT1P11, SULT1C3,
RPS16P8, NOXRED1, RP11-466C23.5, CBX3P4, AP000721.4, RP11-626I20.1, RP11-501M7.1, AL022397.1, ZKSCAN7P1, TDRD15, RAB9AP4, SMPD4P2, RP11-402G3.6, GS1-304P7.2, NONOP2, GPR146, RAC1P7, RP11-44K6.5, RP11-216P16.6, RP1-172N19.3, TTR, THAP9, TEX38, SLC44A3, TRBV12-3,
NUP210P3, EEF1DP7, ZNF485, CTSE, RP11-241F15.3, PM20D1, UBE2V2P4, RP11-974F13.5, RP11-195C7.3, BTF3P14, MTCO3P39, ATP6V0E1P2, RP11-326L9.2, HBS1L, WDR3, PRUNE1P1, RP11-460N11.2, ARHGAP42P3, KCNMB2, PPM1A, GCSHP4, INTS2, RAD51AP1P1, ZNF415, RP11-613M10.9,
NAIP, CHCHD2P1, ACADM, BCRP4, RP11-641C17.2, PIWIL3, RP11-719L21.1, TRIAP1, BANF2, CTD-2010I16.1, ZNF639, SMCO1, HEMGN, RANBP17, ZNF443, CPLX4, LYSMD3, ZNF473, DIO2, TIMM17A, GPR15, ZMPSTE24, TAF9, GSKIP, THADA,
BMS1P2, MARCHF1, RP11-453E17.4, CCNT1, PMS2P1, PUS10, ZNF702P, FABP5P1, CTD-2535P7.2, ACTL6A, PON1, SH3TC2, ZNG1B, VN1R46P, RP11-401G5.1, RPSAP22, GAPDHP62, BET1, CARD17P, SLC25A21, PRMT5P1, CHRM5, ARHGAP15, EZH2P1, SEH1L,
IQCK, CLUHP3, PARGP1, RP5-891H21.5, SMG1P5, CXADRP2, RPE, RP11-296C13.1, CTBP2P3, VN1R70P, FTH1P25, THYN1, RP11-80F22.8, RP11-272G22.3, OR51B2, ZNF548, RP11-68D16.1, RP11-599B13.8, TMEM202, RP11-365D23.4, SPMIP7, ABCE1, PSMC1P6, FSHR, OR11J5P,
THAP6, EIF3LP1, FMO6P, OR52P1, LA16C-60G3.8, RP11-643N23.1, TRIM52, VENTXP3, ZNF780A, RP11-529P9.1, RP11-40H19.1, HMGN1P11, AC005033.6, RP11-75A9.1, ATP5MGP7, FBXL2, NAB1, RP11-134L4.2, CDY15P, GIMAP3P, GJA8, NLRP9P1, RP11-211N8.6, DDX39AP1, PRAMEF29P,
OR52K1, IGHV3-79, OR11G2, OR2U1P, NMNAT1P1, AC073091.2, AC005794.1, ANKRD62P1, RP11-588F10.1, GAPDHP16, RP11-169K19.1, RP11-928F19.3, IGHVIII-26-1, CTD-2593A12.2, IGHV3-63, OR4B2P, SOX5P1, RARRES2P6, RBMY1A3P, PRYP6, OR1E3, RP11-204E4.4, RP11-169D4.3, TRIM51DP, ZNF847P,
RP11-511P7.4, CD1A, NOS2P1, OR13D1, RP11-43A1.1, RP11-179H18.8, TRBV5-7, IGHVIII-76-1, RP11-632K21.6, AC092162.2, RPS28P8, DPPA5P1, RP11-308N19.5, LEUTX, RP11-520H14.1, RP1-73A14.2, IFNA14, VN1R74P, RP1-139D8.6, GGTA1P, AGGF1P9, FXYD6P2, NTF6B, RP11-20E23.1, RP11-547L9.1,
GCNT1P4, HMGB3P16, MTND2P19, VN2R10P, CIMIP7, AC007322.1, RP11-436P7.1, RP1-69B13.2, RP11-336N8.1, RP11-269M20.2, OR5H6, RAB28P4, RPL23AP56, MTCO1P54, C1DP5, PRY2, ZDHHC20P2, RP11-536C10.17, PRAMEF32P, E2F4P1, ESCO1, RP11-10F11.2, C2orf42, PRY, FBXO3,
RP11-428I12.1, RNASEH1P2, PGAM1P13, RP11-652G5.1, FASTKD2, WFDC10A, TMEM225, NCSTNP1, WFDC9, PRELID3BP1, VN1R8P, OR5AP2, AC005517.3, LYZL4, IGKV1OR1-1, RP11-383B24.3, C3orf85, AC144838.3, VN1R7P, RP11-114H7.2, HMHB1, RP1-261G23.4, COX6CP4, RP11-80F22.16, OOSP1,
FFAR3, RP11-701B6.1, RP11-690I21.3, RP5-874C20.6, TBC1D3P3, RP11-676F20.2, C12orf42, PUS3, OR4K6P, CSF2RBP1, MUC22, RP11-75N20.2, MTND5P4, AF241726.2, CYP2C44, CTD-2183H9.3, H3P41, SLC28A3, ZNF45, OR2J1, RP11-51I5.1, MRPS18CP4, RP11-361A23.3, RP11-382A18.3, SLC47A1P1

Transcription factor: ZNF17 (zinc finger protein 17)
